# malignant hypertension

Organism: Xenopus tropicalis
Source: Alliance of Genome Resources disease annotations
Evidence codes: IEA electronic annotation

A hypertension that is characterized by rapid onset of extremely high blood pressure.

Associated genes (1):
- adm (adrenomedullin): marker via orthology, IEA based on ADM (Hsa)

Further genes annotated to more specific terms (3):
- nherf1 (NHERF family PDZ scaffold protein 1)
- prkg2 (protein kinase cGMP-dependent 2)
- slc9a3 (solute carrier family 9 member A3)

Identifier: DOID:10824
Parent terms: is a hypertension
Child terms with annotated genes: malignant hypertensive renal disease (3); malignant secondary hypertension (3)
